hsa-miR-1180
Homo sapiens, Harmonizome dataset TargetScan Predicted Nonconserved microRNA Targets

microRNA 1180. microRNAs (miRNAs) are short (20-24 nt) non-coding RNAs that are involved in post-transcriptional regulation of gene expression in multicellular organisms by affecting both the stability and translation of mRNAs. miRNAs are transcribed by RNA polymerase II as part of capped and polyadenylated primary transcripts (pri-miRNAs) that can be either protein-coding or non-coding. The primary transcript is cleaved by the Drosha ribonuclease III enzyme to produce an approximately 70-nt stem-loop precursor miRNA (pre-miRNA), which is further cleaved by the cytoplasmic Dicer ribonuclease to generate the mature miRNA and antisense miRNA star (miRNA*) products. The mature miRNA is incorporated into a RNA-induced silencing complex (RISC), which recognizes target mRNAs through imperfect base pairing with the miRNA and most commonly results in translational inhibition or destabilization of the target mRNA. The RefSeq represents the predicted microRNA stem-loop. [provided by RefSeq, Sep 2009] (NCBI Entrez Gene Database, 100302256)

Link: http://www.targetscan.org/cgi-bin/targetscan/vert_70/targetscan.cgi?mirg=hsa-miR-1180
Set type: microRNA
Association: target gene-microRNA associations predicted using nonconserved miRNA seed sequences
Measurement: association by computational motif search

Genes (78):
PPP1R17 SAG S1PR3 TRAPPC3 AKR1C2 PPP2R5E GGACT DDX31 ISG15 PINK1 PHLDB3 ST7 DNAH11 UTP15 TMTC2 RPS19BP1 PRIMA1 MLLT1 KLF14 ZNF341 SCRT2 COL23A1 TMEM92 CMTM7 MED13L
P4HB KAAG1 KCNA6 PRR23C LINC02693 CPD OTUD7B MKNK2 ACTRT2 CLCN7 C6orf120 MYO15A OLFM2 MAPRE3 ZDHHC18 BIN2 STRA6 RIPPLY1 MCF2L2 SZT2 TMIE TRIM62 BORCS7 MRPL23 TNIP2
PITPNA TXNDC17 ZNHIT1 GCOM1 SLC26A4 MPHOSPH8 SUN1 CACNG2 WDR1 ETS1 SNRPA THBS2 RASAL2 COG5 SH3BGRL2 ADAMTS10 PCID2 B4GALT7 PLET1 CELSR1 PIGS TBX2 COX19 TEF PCDH9
AFF3 CYB561 BMF
